# regulation of recycling endosome localization within postsynapse

Organism: Rattus norvegicus
Source: Gene Ontology annotations
Aspect: biological process
Evidence codes: IBA biological aspect of ancestor; IDA direct assay; IMP mutant phenotype

Any process that modulates the frequency, rate or extent of transport or maintenance of location of a postsynaptic recycling endosome within the postsynapse.

Genes annotated directly (1):
- Gripap1 (GRIP1 associated protein 1): involved in, IDA (occurs in glutamatergic synapse; occurs in hippocampal formation) PMID:20098723; IMP (occurs in glutamatergic synapse; occurs in hippocampal formation) PMID:20098723; IBA

Identifier: GO:0099158
Parent terms: is a regulation of intracellular transport; is a regulation of synaptic vesicle recycling
Regulates: regulates synaptic vesicle recycling via endosome
